Organism: Mus musculus
Source: Alliance of Genome Resources curated wild-type expression
Aspect: anatomical structure

Genes expressed here (12):
- Adamts10 (ADAM metallopeptidase with thrombospondin type 1 motif 10): (TS25, knock-in reporter) PMID:30201140
- Col2a1 (collagen, type II, alpha 1): (TS23, RNA in situ) PMID:9755172
- Ecm1 (extracellular matrix protein 1): (TS25, RNA in situ) PMID:11165938
- Epha2 (Eph receptor A2): (TS23, immunohistochemistry) PMID:8183555
- Golga2 (golgin A2): (TS24, immunohistochemistry) PMID:24161848
- Hoxa13 (homeobox A13): (TS27, RNA in situ) PMID:11850178
- Myb (Myb proto-oncogene, transcription factor): (TS23, immunohistochemistry) PMID:25845979; (TS25, immunohistochemistry) PMID:25845979
- Pcna (proliferating cell nuclear antigen): (TS23, immunohistochemistry) PMID:25845979; (TS25, immunohistochemistry) PMID:25845979
- Rspry1 (ring finger and SPRY domain containing 1): (TS26, immunohistochemistry) PMID:26365341
- Sox5 (SRY (sex determining region Y)-box 5): (TS23, RNA in situ) PMID:9755172
- Sox6 (SRY (sex determining region Y)-box 6): (TS23, RNA in situ) PMID:9755172
- Sox9 (SRY (sex determining region Y)-box 9): (TS23, RNA in situ) PMID:9755172

Further genes annotated to more specific terms (1):
Hoxa11

Structure: carpal bone
Identifier: EMAPA:25056
Parent terms: is a hand bone; is a carpal/tarsal bone; part of carpus; part of hand skeleton
Child terms with annotated genes: proximal carpal bone (1)
